Drug targets in DrugBank (Homo sapiens), target genes, then the drug

PLAU: Upamostat
PLAU: [2,4,6-Triisopropyl-Phenylsulfonyl-L-[3-Amidino-Phenylalanine]]-Piperazine-N'-Beta-Alanine
PLAUR, FGA, LAMA5, SERPINB2, LAMA1, LAMA3, KRT8, FN1, LAMB1, LAMC1, CLEC3B, CANX, CALR, ANXA2, KLK1, LRP1, F10: Lanoteplase
PLAUR, TYK2, JAK2, JAK3, JAK1: Ruxolitinib
PLAUR, ST14, LRP2, NID1, SERPINB2, SERPINA5, PLG, SERPINE1: Urokinase
PLAUR: WX-UK1
PLCD1: Inositol 2,4,5-trisphosphate
PLCXD3, KEAP1, ST3GAL5, NFE2L2: Carbocisteine
PLG: Bicine
PLG: Desmoteplase
PLG: Tenecteplase
PLG: Tranexamic acid
PLIN3: Idursulfase
PLK1: 1-[5-Methyl-2-(trifluoromethyl)furan-3-yl]-3-[5-[2-[[6-(1H-1,2,4-triazol-5-ylamino)pyrimidin-4-yl]amino]ethyl]-1,3-thiazol-2-yl]urea
PLK1: 3-[3-(3-methyl-6-{[(1S)-1-phenylethyl]amino}-1H-pyrazolo[4,3-c]pyridin-1-yl)phenyl]propanamide
PLK1: 3-[3-chloro-5-(5-{[(1S)-1-phenylethyl]amino}isoxazolo[5,4-c]pyridin-3-yl)phenyl]propan-1-ol
PLK1, AURKA: 4-(4-METHYLPIPERAZIN-1-YL)-N-[5-(2-THIENYLACETYL)-1,5-DIHYDROPYRROLO[3,4-C]PYRAZOL-3-YL]BENZAMIDE
PLK1: BI 2536
PLK1: MK-1496
PLK1: Onvansertib
PLK1: Volasertib
PLPBP, OAT, PYGB, AZIN2, SHMT1, SGPL1, PNPO, CBS, SRR, SDS, SPTLC1, SPTLC2, ALAS1, TAT, GLDC, GADL1, SPTLC3, PDXP, SDSL, GOT1, MOCOS, GOT2, IGSF10, CSAD, SEPSECS, NFS1, AADAT, KYAT3, GAD1, SCLY, GAD2, CTH, PSAT1, PHYKPL, GPT2, PYGM, GPT, KYNU, F2, PYGL, AGXT, ODC1, BCAT1, BCAT2, AGXT2, ABAT, GAD65, DDC, KYAT1, ALAS2, SHMT2, GCAT, HDC: Pyridoxal phosphate
PMEL: Tebentafusp
PMP2, CFL1, MAOB, RHO, IGHV3-23, DHODH, DSTN, IGKV1D-33, NFE2L1: Dodecyldimethylamine N-oxide
PMP2, ACAT2, GSTP1, C3, CDC25B, SRC, GSTA1, PTPN1: S-Hydroxycysteine
PMS2, SYN1, BST1, PFKFB1, BCKDK: Adenosine 5'-[gamma-thio]triphosphate
PNLIP: Dalbavancin
PNLIP, PTGS2, PTGS1: Naproxen
PNLIPRP2, DHODH: Capric dimethyl amine oxide
PNMT: (1R)-2-amino-1-[3-(trifluoromethyl)phenyl]ethanol
PNMT: (1S,4R,9S)-5-(trifluoromethyl)-1,2,3,4-tetrahydro-1,4-methanonaphthalen-9-amine
PNMT: (3R)-3-(FLUOROMETHYL)-7-(THIOMORPHOLIN-4-YLSULFONYL)-1,2,3,4-TETRAHYDROISOQUINOLINE
PNMT: (3R)-3-(FLUOROMETHYL)-N-(3,3,3-TRIFLUOROPROPYL)-1,2,3,4-TETRAHYDROISOQUINOLINE-7-SULFONAMIDE
PNMT: (3R)-N-(4-CHLOROPHENYL)-3-(HYDROXYMETHYL)-1,2,3,4-TETRAHYDROISOQUINOLINE-7-SULFONAMIDE
PNMT: 7-Iodo-1,2,3,4-Tetrahydro-Isoquinoline
PNMT: 8,9-Dichloro-2,3,4,5-Tetrahydro-1h-Benzo[C]Azepine
PNMT: CIS-(1R,2S)-2-AMINO-1,2,3,4-TETRAHYDRONAPHTHALEN-1-OL
PNMT: N-(4-CHLOROPHENYL)-1,2,3,4-TETRAHYDROISOQUINOLINE-7-SULFONAMIDE
PNMT: TRANS-(1S,2S)-2-AMINO-1,2,3,4-TETRAHYDRONAPHTHALEN-1-OL
PNMT: [(3R)-7-NITRO-1,2,3,4-TETRAHYDROISOQUINOLIN-3-YL]METHANOL
